SIX4 (SIX homeobox 4)
Homo sapiens, ChEA3, ARCHS4 co-expression library

Content: the 300 genes whose expression follows the factor's most closely across public RNA-seq samples

Co-expressed genes (300):
SIX1, TEAD1, JPH1, MYPN, PAWR, PTPN14, USP13, PPP1R3A, MYOT, CACNA1S, TXLNB, SNTN, NEB, CASQ1, FAM216B, ESRP1, MYOZ1, MYBPC1, KLHL41, AMPD1, PYGM, TNNT1, MYF6, PHKA1, GRHL2,
RYR1, CMYA5, QSER1, IPO7, MYL1, PTK2B, IPO5, CDHR3, CACNG6, KCNAB2, JPT2, LRRC30, RPL3L, PACSIN3, PRKCI, TACC2, CDC50B, MYBPC2, SLN, ANKRD23, TPM2, WIPF1, SYPL2, RBM24, SCN4A,
DNAH3, NRAP, MYH2, MYOZ3, ENO3, SETD7, MYO18B, TNNT3, LCP1, SAXO2, DOCK2, TMOD4, SMTNL2, CSE1L, XIRP2, SLC38A2, TNNI2, MYLK2, SRL, HCLS1, TRIM71, SPATA18, GNPNAT1, ARHGAP30, YES1,
TMEM38A, PLEKHS1, ADSS1, PRKAA2, PDLIM3, LAPTM5, TTN, G3BP1, PPP1R3C, FZD7, SEMA3A, TJP1, LMOD2, KTN1, AMOTL1, CDS1, LRRC2, GPX8, GJC1, AGL, ATP2A1, STAC3, DNAH5, GRK2, DTHD1,
KLHL31, KLHL40, NWD1, USO1, DNAH2, LDLRAD1, PTPN6, PAICS, OBSCN, TNNC2, CORO1A, RRAS2, CECR2, SLC16A1, ICMT, TRIM54, DUSP13B, ECT2L, SMTNL1, SMCO1, TRDN, LGALS9, CFAP70, IGF2BP3, MYOM3,
CKM, TERF1, DNAH12, CFAP43, GPR176, GAS2L2, CCDC17, IRS1, MYOF, CFAP157, MYO1G, ANLN, KLHL38, DHRS7C, CLXN, FBXO40, KLF13, SEPHS1, NET1, DNAH9, ITGB2, NT5C1A, ECPAS, JPH2, TEKT1,
FERMT3, PPP2R3A, CRIPTO, ODAD2, ECT2, CSK, ABHD12B, LIMD2, ZFP42, PHC1, CD53, IKZF1, ARHGAP45, TNFRSF14, APOBEC2, GPSM3, ADGRA3, VGLL2, MSS51, LRRC39, LSP1, FHIP1A, MYL11, FITM1, CCDC190,
PIP5K1A, USP44, UBXN10, FMNL1, SUN2, ARHGAP4, RASSF2, NUP155, CIMIP2B, WWC2, LIN28A, PARVG, XPO1, KIAA1217, HLA-A, DNAH10, BRIP1, ARRB2, DSG2, HJV, GTF3C4, FBP2, DEPDC1, TCAP, MYADML2,
FZD6, ADAMTS19, SHROOM3, MB, ACTA1, L1TD1, WEE1, HLA-E, ACTN3, UCP3, POLR3G, CYBA, DNAI1, SVIL, ASB10, WAS, ZNF106, RAC2, MYH1, SASH3, CACNG1, ARHGEF1, PGAM2, PERM1, LRRC46,
CCDC33, LDB3, DNMT3B, TNNC1, SMPX, GMIP, DNAAF1, XPO4, KIF23, MS4A8, CFAP263, NAPA, CYP4B1, CYTH1, IARS1, ZBBX, SPAG6, NAA50, ASB5, SINHCAF, BMPR1A, CFAP73, LCP2, ITM2B, TARS1,
ALPK3, PRKAG3, RASGRP2, SGCA, PTPRK, ATP2A2, RAD23B, DNAI2, NANOG, SIRPA, HSP90AB1, UBFD1, RAI14, NUFIP2, CD37, COX6A2, PRKDC, DOCK8, HELLS, USP9X, ZNF217, PRKCB, ENAH, CCDC88B, KPNA4,
ABRA, TEAD2, CSDE1, NCKAP1L, GULP1, NFE2L3, WDR38, KIAA1671, SMAP2, HHLA1, SPEG, PTPN3, AKNA, PARD6B, VRTN, DUSP29, NSUN7, NEK10, CELSR1, PLCB2, PIK3CD, CAPSL, PARD3, FRAS1, MOB3A
